# abnormal bronchial provocation

Organism: Mus musculus
Source: Mouse Genome Informatics, Mammalian Phenotype annotations of single-gene genotypes

anomaly in the results of measures of responsiveness to allergens, pharmacological solutions, or control solutions

Genes whose perturbation gives this phenotype (1):
- Trpa1 (transient receptor potential cation channel, subfamily A, member 1): Trpa1<tm1.1Bju>/Trpa1<tm1.1Bju> PMID:19059884

Further genes annotated to more specific terms (58):
Hlb171, Hlb173, Fas, Card11, hlb454, Tlr2, Tnfrsf1a, Ngfr, Ltb4r1, P2ry14, Tslp, Gstcd, Cox4i2, Tcra-J, Tlr4, Tacr1, Cxcr2, Ccr1, Stard7, Tnfaip6, Lamp3, Il4ra, Il5, Myd88, Il17rb,
Itga9, Cd1, Hlb413, Riox2, Il33, Aqp5, Il4, Ptger2, Zfp35, Hlb102, Ccr2, Serpinb3a, Il13ra1, Ccr3, Icam2, Ifng, Prkcq, hlb414, Runx3, Spred1, Sstr4, Adora3, Hc, Exph5, Ticam1,
Grk5, Il10, Tbx21, Lpar2, Kit, Calca, C3ar1, Stat6

Identifier: MP:0002330
Parent terms: is a abnormal respiratory function
Child terms with annotated genes: abnormal airway responsiveness (58)
